Organism: Homo sapiens
Source: Enrichr library Reactome Pathways 2024
Set type: genes taking part in a curated pathway
Resource: https://reactome.org/download-data

Genes (1007):
5S RRNA, EDEM2, SMN1, TUBB8, TUBB4A, UL131A, ARID4B, F, CDK8, US24, EIF2AK2, ZDHHC8, IGKV1-39, RCC1, DYNLL1, CBX1, AP1S1, POLR2J, SAP30L, RELA, VPS25, FKBP4, MBD3, MED29, TRX1,
BTRC, SARS CORONAVIRUS, PIK3C3, RPL3, HLA-G, TUBB4B, IGLV6-57, PSMD12, PARP1, ANO9, PATJ, RPS15A, TUFM, GEMIN4, FNTB, ST6GAL1, IFNA8, IFNA16, GSK3B, ROCK2, SUZ12, SNF8, RPL28, SYK, UL132,
RAC1, TUBB6, RPS4Y1, PKLR, NUP62, ELOC, PB2, UL98, TAF12, NR3C1, MAP1LC3B, IPO5, RPL24, CYSLTR1, CX3CR1, TLR1, HNRNPK, NFKB1, POM121, RPL14, FXYD7, IGKV1-16, IGHV4-59, H2BC18, SIKE1,
UL95, H2AC1, PSMA2, GATAD2B, RNMT, GTF2E2, OCA2, AKT3, GB, IKBKE, UBAP1, PIK3R4, RPN2, PSMB6, PSMA7, ANO5, ANO10, MED26, HLA-E, YWHAB, UL146, VPS37A, GJA1, RPS3, IGLV1-44,
IGHV3-48, GEMIN6, UBE2N, UL87, CD79A, IGHV1-69, IRF3, UL97, IGKV1-17, EED, PSMA1, LIG1, MNAT1, MED21, UL22A, VPS37C, UL103, IGHV4-39, PSMB7, RPS12, IGKV2D-30, ADRM1, ARIH1, GH, H2BC3,
PRMT1, CVC2, SAP30, IFNA21, UL94, NCBP2, IGHM, PSMD13, RPS14, TRIM25, TBK1, SDC1, ANO4, CHD3, KDM1A, IGLV7-43, LIG4, MED14, KPNA2, CCNT1, RPS18, DAD1, ITGB1, POLR2E, TAB3,
RPS17, PPP1CC, PARP9, POM121C, RPL9, FURIN, MVB12A, PALS1, PDCD6IP, PDCD1, TAF11, RPL6, PSMA6, VCP, MTA3, MGAT1, ZDHHC20, US30, PSMD7, PSMD2, BST2, UL70, SP1, RPL23, VPS41,
TLR3, RPL13A, PARP10, 7SL RNA (ENSG00000222639), SDC3, H2AC21, NMI, IFNA7, MAP1B, VPS4B, SCP, IGHV3-11, GRB2, XK, IGHV4-34, ELL, RPS23, RPL30, 7SL RNA (ENSG00000222619), TJP1, MGAT2, MED4, IGLV3-1, PSMB4, NS5B,
NCK1, GOLGA7, G, MED9, GN, SEM1, UL47, NUP188, ST6GALNAC2, MED8, DDOST, VAV1, IGKV2-29, PARP14, UL17, ZCRB1, UBE2V1, RPL5, NS, MED10, MOGS, GTF2H1, FXYD6, AP2M1, NOD1,
PHF21A, E, RPS4Y2, SEC23A, FAU, H2BC17, RPS26, MGAT5, DOCK2, ARF1, ZDHHC11, RPL27, TMPRSS2, IFNAR2, H2BC15, XRCC6, CPSF4, HLA-B, SNRPB, NUP107, IGKV2-28, SAR1B, PSMD14, CUL5, TARBP1,
PSMD11, IGHV1-2, VPR, SEC11C, DAXX, UL71, CNBP, KPNA1, UL31, TUBB3, UL35, MED13, IGKV4-1, CRB3, VPS11, DYNLL2, TRAF3, PTPN6, SUPT16H, M, UL123, AP1S3, TLR6, RPL10L, ITGA4,
PCBP2, TAF10, GANAB, CD28, UBB, XPO1, IFNB1, ATP1B2, MED22, POLR2A, SRPK2, ZBP1, HERC5, UL84, NELFE, SUMO1, RPL10, PDPK1, GAG-POL, IGKV2D-40, CHMP2A, PARP4, IGKV1D-12, SGTA, RPL29,
PSMB5, TBP, SEC24D, PML, LY96, TAF2, AAAS, 3A, UL130, TUBB1, COMT, RAB5B, NMT1, CHMP4C, H2AC12, IGLV2-14, RPL39L, JAK3, NUP35, CTDP1, NDC1, EZH2, PSMD3, VPS37B, STT3A,
ACE2, PTPN11, XRCC4, MED24, REV, CD4, US16, ST3GAL2, EEF1A1, MAN2A1, PYCARD, IGLV, TLR9, US22, US23, RPL41, RPL31, TUBA4A, RPL39, GPC2, SNRPD3, TAB1, FXYD4, 1C, UVRAG,
CALR, MED12, DYNC1I2, RPS5, SFN, KEAP1, IFNA10, UL122, ITCH, UBC, MAP3K7, SNRPG, IGKV3-15, MVB12B, UL120, IGF1R, RPL22, SMAD3, DBP, TUBA3C, GTF2A2, POLR2H, IRAK2, TLR4, RNA4.9,
CHMP3, RCAN3, SH, DYNC1LI2, GALNT1, POLR2G, CEBPD, TAT, SERPINE1, FXYD3, 7A, RPLP2, RPS24, STAT2, NUP210, NOD2, GEMIN5, IGKV3-20, VPS18, H2AC18, US26, GPC4, MASP2, H2BC9, N,
IGKV1D-16, GDI1, NLRP12, TCEA1, ANO3, RPL18A, MED18, ATP1A3, IGLV2-23, B2M, RBBP4, UBA52, UL15A, NUP50, 5.8S RRNA, DUT, ERVW-1, AP1G1, APOBEC3G, CAV1, CCNC, FXYD2, YWHAZ, HAVCR1, UL96,
TAF7L, PCSK2, PPIB, IFNAR1, VPS39, VPS37D, H2BC4, UL76, RPL19, IFNA17, POLR2L, VPS33B, VPS28, RPS9, FYN, RAB5A, MTA2, IGLC1, RPL38, NUP85, IL1R1, GAG, US28, PARP8, G3BP2,
PSMC2, MED17, ANO8, CANX, CHMP7, TUBA8, PBRM1, CHMP4A, UL133, TAF9, AGRN, PRKCSH, H2AC14, NUP58, GPS2, SAP18, PCSK1, PSMA5, UL114, RPL12, GTF2B, PSMB3, RPS25, RB1, TEAD1,
RPL27A, HDAC1, MED30, BLNK, ATP1A1, UL74, SUPT5H, PSIP1, ARID4A, YWHAH, NUP155, UL138, RPL36AL, RL8A, MED23, RPL10A, M2-2, H2AC6, HELI, SEH1L, SYNE1, TUBB, RPL7, IGKV1-5, RPL18,
RPS3A, MAVS, MED6, NUCLEOLIN, NMT2, CLTA, US20, IL17RC, UBE2L6, IGHV7-81, RPL35A, H2AC7, IGKV3D-20, SPCS1, GEMIN8, MGAT4C, PSMC4, SPCS3, HMG20B, AP2A1, TRX-CAT1-2, POLR2I, PAK2, HUMAN RESPIRATORY SYNCYTIAL VIRUS A2, YWHAG,
FEN1, ELOB, IL6R, PPIH, HNRNPA1, SEC24B, ST3GAL3, UL7, TUBB2B, CHMP5, CASP1, GTF2E1, 3B, H3C15, ERCC2, TUBA1A, RL11, SKP1, SNRPD2, UL147, ANO6, ROCK1, TAF6, CUL3, RPL26,
G3BP1, PARP6, GTF2A1, STING1, CLEC4M, SEC24C, UL82, FUT8, RL1, LCK, HSP90AA1, CSNK2A1, DYNC1H1, KPNA5, CD209, NELFA, 18S RRNA, BCAP31, POLR2C, NUP153, PACS1, UL119/UL118, UL27, XRCC5, GTF2H4,
CSNK1A1, AP2B1, TBL1X, S, PLCG2, TAF15, POLR2F, IGLV1-51, PSMD1, UL78, PSMA4, GEMIN7, SEC11A, S1PR1, UL92, IGHV3-9, GPC6, CD46, IGHV2-70, UL32, TUBB8B, TAF13, TRIM28, IFNA1, US27,
PPIG, SFTPD, ELOA2, HLA-H, CD247, SPCS2, UL111A, MED28, REST, PSMD6, TUBAL3, HUMAN RESPIRATORY SYNCYTIAL VIRUS A, SNRPF, TUBA4B, NFKBIA, IGKC, 28S RRNA, NUP42, FKBP1A, NFE2L2, IGHV2-5, AP1M2, UL104, MED19, TAF9B,
RNF135, POLR2B, UL38, HA, UL147A, ELMO1, TRM1, MED31, PSMC5, UL43, BCL2L1, CHMP2B, CRBN, POLR2D, VHL, SMAD4, TAF1L, IGHV3-30, AKT2, NRP1, IGHD, IGLV2-11, ATP1A4, UL9, US33A,
PPP1CB, MED27, SNRPE, RPS29, YWHAQ, IKBKG, PSMD8, GPC5, GPC3, MTA1, BLOC1S6, UL144, HSP90AB1, UL112/UL113, PARP16, CREBBP, AP1S2, 6, UL124, H2BC13, GRSF1, VPS4A, H4C1, TUBA3E, GTF2H3,
RPLP1, NUP205, SUDS3, PSMC6, UL41A, TRIM4, RPL4, CSNK2A2, VTA1, ISG15, NELFB, HH5 STRAIN MERLIN COMPLETE GENOME, EP300, CHUK, RPL21, RUNX1, SSRP1, H2BC12, HMGA1, IFIH1, TRX2, NUP98, IGLC3, MGAT4A, IGLC6,
PABPN1, SRPK1, IGLV3-27, VPS45, MAGT1, UBE2I, IGH, UL36, IGLV1-47, IFNA6, MED11, IGHV3-13, SUPT4H1, PNP, IRAK1, UL21A, RANGAP1, CD14, CDK19, H2AC20, FNTA, RPS15, H2BC11, RPL37, RPS27A,
RAE1, SIGMAR1, CCR5, YWHAE, AP1M1, GATAD2A, CHMP1A, RPL36, ZDHHC2, RPL8, IGKV1D-39, HSPG2, PSMA3, RPN1, NUP43, IFNA5, RPS10, SLC25A5, H3C8, RAN, TUSC3, RPLP0, REP, IGHV3-7, VPS33A,
ZDHHC5, TRAF6, H2BC21, CTSL, IGLV1-40, RANBP2, TAF7, RPL3L, HDAC3, LARP1, MASP1, IGKV5-2, CHMP4B, NUP93, TAF5, UL91, IL17A, AKT1, GTF2H5, UL37, NUP37, NPIPB3, US32, DYNC1LI1, HCK,
ATP6V1H, TAF1, L, IGKV3-11, SOS1, RIPK3, UL52, CD79B, RPL13, IL17F, ELOA, HSPA1A, RPS13, S100B, SDC4, RPL15, UL54, NELFCD, TUBB2A, 9B, MED1, RPL23A, RRM1, NUP54, TAF4B,
RPL36A, KPNA4, H2BC1, CD8B, TOMM70, ST6GALNAC3, ANO1, IKBKB, RPS20, RBX1, SEC13, RPSA, STAT1, GEMIN2, RL10, UL99, MED20, RPS6, RIPK2, RNGTT, DDX20, UL34, RBBP7, ANO7, ATG14,
US18, H2BC14, KPNA3, IGLV3-19, GTF2F2, BANF1, VEGFA, GTF2F1, IGLC2, CVC1, ATP1B1, RPL34, RPS21, IFNGR1, IFNGR2, NPM1, IMPDH2, TSG101, NLRP3, SDC2, IGKV1-12, MED15, RIGI, H2BC5, IFNA2,
SEC24A, JAK1, TAF4, IGKV1-33, US34A, CDK9, ERCC3, RPL7A, UL148, IMPDH1, PPP1CA, OAS2, MED7, MED25, RCOR1, NCOR2, IGLV3-21, UL83, IGLV3-25, ISCU, ST3GAL4, RPS19, TAF3, AP1B1, UL48,
TYK2, RPS7, MGAT4B, HDAC2, RPL35, HLA-F, SH3KBP1, UL80, IGHV1-46, TPR, H2AC25, CHMP6, H2BC26, RL9A, RPL32, POLR2K, TRS-TGA2-1, CXCR4, GSK3A, GL, TLR7, ST6GALNAC4, UL121, UL102, UL26,
SNRPD1, IGHV3-23, NUP88, IGLC7, IL17RA, VPS36, RPS8, RPS27, CDK7, VIF, ST3GAL1, RAB5C, RPS27L, H2AC11, IFNA14, BECN1, MBL2, GPC1, HSPA8, ELK1, PSMC1, GTF2H2, AP2A2, RPL11, USH2A,
1B, FXYD1, KPNA7, CHD4, DYNC1I1, DDX5, H2AC4, IGKV2-30, PSMB1, PPP1R3A, IGHV3-33, HLA-C, AP2S1, MED16, UL44, ZDHHC3, SLC25A6, RANBP1, JAK2, MAN1B1, RPS2, DNAJC3, KPNB1, RPL17, RPS16,
NCBP1, RPL26L1, CREB1, BRD4, ATP1B3, CLTC, CCNK, TKFC, UL88, CSNK2B, BTK, MED13L, RPS4X, RPL22L1, PTGES3, TAB2, TUBA1C, IRS1, CCNT2, SLC25A4, RIPK1, ZDHHC9, NEDD4L, TGFB1, RPS11,
UL69, RPL37A, IGHV3-53, NCOR1, IRF7, NUP133, TLR8, BRMS1, TUBA1B, RPS28, TLR2, TBL1XR1, HLA-A, NUP214, PSMC3, VPS16, IGLV2-8, EGFR, PSMB2, IGKV1D-33, CCNH, ATP1A2, IGKV2D-28, M2-1, PPIA,
US34, IFNA4, ANO2, UL25, UL79, NUP160, UL117

Set: Viral Infection Pathways
